microRNA set: regulation of T cell activation
Species: Homo sapiens
Database: miEAA, miRPathDB GO Biological process mature

microRNAs (26):
- hsa-miR-125a-5p
- hsa-miR-126-3p
- hsa-miR-133a-3p
- hsa-miR-133b
- hsa-miR-146a-5p
- hsa-miR-155-5p
- hsa-miR-200a-3p
- hsa-miR-200b-3p
- hsa-miR-200c-3p
- hsa-miR-205-5p
- hsa-miR-21-5p
- hsa-miR-214-3p
- hsa-miR-224-5p
- hsa-miR-3191-5p
- hsa-miR-320c
- hsa-miR-34a-5p
- hsa-miR-34b-5p
- hsa-miR-429
- hsa-miR-4670-5p
- hsa-miR-503-3p
- hsa-miR-574-3p
- hsa-miR-582-5p
- hsa-miR-605-3p
- hsa-miR-618
- hsa-miR-625-3p
- hsa-miR-668-3p
